dynorphin receptor activity
Xenopus tropicalis, Gene Ontology annotations

Combining with a dynorphin peptide, and transmitting the signal across the membrane by activating an associated G-protein. Dynorphin is any opioid peptide that is generated by cleavage of the precursor protein prodynorphin.

Identifier: GO:0038048
Parent terms: is a G protein-coupled opioid receptor activity; is a G protein-coupled peptide receptor activity
Aspect: molecular function
Evidence codes: IBA biological aspect of ancestor

Genes annotated directly (1):
- oprk1 (opioid receptor kappa 1): enables, IBA
